Gene set: Top 500 upregulated genes for SARS-CoV-2 infection in human limbus from GSE164073
Species: Homo sapiens
Database: Enrichr library COVID-19 Related Gene Sets 2021
Study: GSE164073
Set type: gene sets from coronavirus studies: infection signatures, host interactors and screen hits
Resource: https://maayanlab.cloud/covid19/

Genes (476):
ECT2, STRIP2, MSH2, F2RL2, CDCA5, CD70, RFXAP, OSR1, VHL, ZBTB12, SPAG5, ETV7, CXCL6, TJP2, TRIP13, TEF, ADAMTS3, RGS20, ASPM, C1R, SLC38A5, AKR1C1, CLDN11, WDR62, TM4SF1,
CEP55, SNAI2, RAD54L, NETO2, NTM, GGA2, IL32, PPIF, DHCR24, GEMIN4, INSIG1, IFIH1, GPSM2, AKR1B10, ALAS1, ICAM1, PER3, MAN1A1, SMC4, FBXL14, CCL13, STXBP6, FOXO4, UNKL, PLA2G4C,
COL6A3, POLQ, MKI67, SLC44A1, TNFRSF19, CYP1B1, IRAK2, TRIM16, KIF26B, ZNF608, CHI3L2, CXCL2, SLC43A2, LAMB1, ADAM17, TMT1A, STEAP1, XAF1, ORC2, TOP2A, COL14A1, PCSK9, BRINP1, SGO2, CGNL1,
SLC2A12, PRIM1, ZC3H12A, SKA3, LSP1, ENOX1, COL22A1, NFKB2, RSPO3, UBE2H, KIF18A, FAXDC2, TFPI2, DRAM1, ZFP36, SLC43A3, RIPOR3, FAM20A, LDLRAD3, CARD6, RCBTB1, ABCA9, NRP1, RNF144A, CDCA8,
CENPE, RACGAP1, GALNT15, MYC, NDC80, CRYBG1, PF4V1, CCL2, SLC36A4, CHAF1A, ADAMTS15, CDC25B, PLPP3, AFAP1L1, CDC42EP4, TRIL, SLC4A11, VDR, ALDH9A1, PSME2, VAMP1, SLC7A8, FLCN, GDF5, UGCG,
DDX60, C1GALT1, IL6, C1RL, ARHGAP28, SPATS2, TGFBR3, GLRX, AUH, KIF20A, BIRC5, BCL2, GPRC5B, PIK3IP1, SHCBP1, KIF14, NUSAP1, PAMR1, BTN3A2, ZFP36L1, PGD, PRC1, LPAR1, CCNB1, PTGR1,
HJURP, SOD2, NUF2, ABCA6, COL7A1, BAHCC1, PTX3, SBNO2, APOL6, OPTN, BIRC3, ARHGAP18, SPATA18, TSPAN5, SRXN1, SLC39A8, CXCL3, CENPN, ADGRL4, ADH1B, SLC11A2, MX1, ACKR4, KIF11, ABLIM3,
S1PR3, FAM107A, PCLAF, CXCL1, REPS2, TCF19, TNFRSF1B, RAB3IL1, CIP2A, GLDN, RGMA, EDA2R, MICALL2, MCC, ABCC3, APCDD1L, CBR3, HS2ST1, CSF1, ATP8A1, RGMB, MAP2, AKR1C3, NCAPD2, NBPF19,
NFKBIA, CENPF, KCNK2, NCAPG2, DPP4, MCM10, DOCK2, PARPBP, TFRC, KIF24, HLX, SYTL4, RFX8, NAMPT, ABI3BP, IL1R1, TBX3, MCM4, KIF4A, GFPT2, CXCL8, IFI44L, BDH1, GCLM, UHRF1,
EBF1, LSS, CCBE1, EVC2, CDCA3, FOSL1, EBF2, MAP3K8, PPARGC1B, TRAF3IP2, TRAF3, MYBL2, CKAP2, CAMKK1, KIF18B, ACAT2, APOL2, P2RX7, AURKB, ELOVL2, ENPP2, IRAK3, PLIN2, PCOLCE2, ALDH3A2,
TYMS, NCEH1, BDKRB1, DTX3L, CACNA1G, RGS16, AKR1C2, ARHGAP11A, SDK1, BHLHE40, EPSTI1, ITGA9, ASS1, NR1D2, DEPDC1, KIFC1, TNFAIP3, NLRC5, DLGAP5, COQ8A, BTN3A1, CDC20, CCNF, TPX2, DRAP1,
PHLDA1, CCDC18, SLC41A2, GIMAP2, CA12, S100A10, PRR11, TROAP, PARP10, SLC9A9, CNTNAP1, KNL1, COL11A2, SPON1, BRCA1, CENPO, EPHB6, ANPEP, SORCS2, FKBP5, CSMD2, SLFN11, TIMELESS, APOBEC3C, IL16,
SEMA3C, MAFF, MOXD1, NFKB1, MT2A, B3GNT5, VWCE, RUMY2, KDR, C3, PARP14, PIMREG, KMT5C, G0S2, TIAM2, RRM2, ACO1, CH25H, MCM5, SLC6A15, LDLR, CDCA2, FTH1, TPST1, KIF23,
SQSTM1, UAP1L1, CUTC, PTTG1, ST8SIA1, ADAM12, RAB8B, ARHGAP22, SLC1A3, POU2F2, CCP110, SLC6A6, SLC39A14, PCDHGC5, UBE2C, MTBP, KIF2C, BDKRB2, NCAPH, HGF, ARL4C, DHCR7, CX3CL1, TNIP1, ZNF395,
MSC, CHTF18, FJX1, OAS3, AGTR1, AURKA, APOL3, RAP2B, TRAF2, PKNOX2, S100A3, TNFAIP6, CBLN3, AMD1, LRP8, EPHB4, TRIM47, IFNGR1, CKAP2L, TAP2, KIF20B, SAPCD2, AK5, SCD, SLC12A8,
DIS3L, TTK, ANLN, BUB1B, CD109, REV3L, SVIL, PTGFR, SOCS3, SACK1D, COL27A1, CENPA, HMMR, IRF1, PDGFC, CEP250, LRP1B, DBF4, GNG2, THSD4, BEND6, DNA2, SAA2, GLI3, TNFAIP2,
CXCL5, SNRPA, RAG1, CKS2, STARD13, PLK1, BUB1, KLHL5, SLCO3A1, PCBP3, ADGRG6, TACC3, DCLK1, SCMH1, FADS1, OIP5, SAA1, LIFR, RELB, HMGCS1, GTSE1, TK1, LMNB1, TP53, LTBP1,
CTSL, PCDHB13, GAS7, IQGAP3, PIGW, HAS2, SIX2, CYP7B1, FEN1, TSHZ2, POC1A, NRCAM, FOXM1, LUC7L2, HMGA1, ABCC2, DNM1, ZNF423, BCL3, APLF, WTAP, ASPH, MTSS1, C1S, MCM7,
TIMP4, GDF6, MME, CCNB2, CMBL, PDZRN3, PBK, PPARGC1A, NFKBIZ, CDKN3, PDGFRL, FUT8, SRPX2, ALDH3A1, PLEKHA4, CIT, GAS2L3, ARL4A, PFKM, AOX1, TRIM37, MELK, STEAP2, SNED1, COLEC12,
PSMB9
